Organism: Homo sapiens
Source: MSigDB 2026.2.Hs, Human Phenotype Ontology

Members (13):
- DST (dystonin)
- EXOC8 (exocyst complex component 8)
- FH (fumarate hydratase)
- FOXF1 (forkhead box F1)
- IFT43 (intraflagellar transport 43)
- JKAMP (JNK1/MAPK8 associated membrane protein)
- NEDD4L (NEDD4 like E3 ubiquitin protein ligase)
- NPHP3 (nephrocystin 3)
- PHGDH (phosphoglycerate dehydrogenase)
- SETBP1 (SET binding protein 1)
- ZBTB18 (zinc finger and BTB domain containing 18)
- ZFX (zinc finger protein X-linked)
- ZSWIM6 (zinc finger SWIM-type containing 6)

Gene set: HP_CHOROID_PLEXUS_CYST
Choroid plexus cyst. A cyst occurring within the choroid plexus within a cerebral ventricle. [https://orcid.org/0000-0002-0736-9199]
Exact source: HP:0002190
